maintenance of protein localization in endoplasmic reticulum
Bos taurus, Gene Ontology annotations

Any process in which a protein is maintained in the endoplasmic reticulum and prevented from moving elsewhere. These include sequestration within the endoplasmic reticulum, protein stabilization to prevent transport elsewhere and the active retrieval of proteins that escape the endoplasmic reticulum.

Identifier: GO:0035437
Synonyms: maintenance of protein localisation in endoplasmic reticulum; maintenance of protein localization in ER; maintenance of protein location in endoplasmic reticulum; maintenance of protein location in ER; protein-endoplasmic reticulum retention; protein-ER retention
Parent terms: is a maintenance of protein localization in organelle; part of protein localization to endoplasmic reticulum
Child terms with annotated genes: protein retention in ER lumen (5); SREBP-SCAP complex retention in endoplasmic reticulum (2)
Aspect: biological process
Evidence codes: IEA electronic annotation; ISS sequence or structural similarity

Genes annotated directly (4):
- FREY1 (Frey regulator of sperm-oocyte fusion 1): involved in, IEA
- HSPA5 (heat shock protein family A (Hsp70) member 5): involved in, ISS; IEA
- KDELR2 (KDEL endoplasmic reticulum protein retention receptor 2): involved in, ISS
- RER1 (retention in endoplasmic reticulum sorting receptor 1): involved in, IEA; ISS

Further genes annotated to more specific terms (5):
- INSIG1 (insulin induced gene 1)
- INSIG2 (insulin induced gene 2)
- KDELR1 (KDEL endoplasmic reticulum protein retention receptor 1)
- KDELR3 (KDEL endoplasmic reticulum protein retention receptor 3)
- OS9 (OS9 endoplasmic reticulum lectin)
